pyroptotic cell death
Xenopus tropicalis, Gene Ontology annotations

A inflammatory cell death process associated with the generation of pyrogenic mediators that result from the activation of gasdermins.

Identifier: GO:0141201
Parent terms: is a programmed cell death; is a pyroptotic inflammatory response
Aspect: biological process
Evidence codes: IBA biological aspect of ancestor

Genes annotated directly (1):
- ninj1 (ninjurin 1): involved in, IBA
